Organism: Saccharomyces cerevisiae S288C
Source: Alliance of Genome Resources disease annotations
Evidence codes: IEA electronic annotation

Associated genes (4):
- HMG2 (hydroxymethylglutaryl-CoA reductase (NADPH) HMG2): implicated via orthology, IEA based on Hmgcr (Rno)
- URA1 (dihydroorotate dehydrogenase): implicated via orthology, IEA based on Dhodh (Rno)
- RHO1 (Rho family GTPase RHO1): marker via orthology, IEA based on Rhoa (Rno)
- HMG1 (hydroxymethylglutaryl-CoA reductase (NADPH) HMG1): implicated via orthology, IEA based on Hmgcr (Rno)

Further genes annotated to more specific terms (34):
- GSP1 (Ran GTPase GSP1)
- CCH1 (calcium channel protein CCH1)
- GSP2 (Ran GTPase GSP2)
- RNA1 (GTPase-activating protein RNA1)
- ABP1 (Abp1p)
- LAG1 (sphingosine N-acyltransferase LAG1)
- RPS0A (40S ribosomal protein uS2 RPS0A)
- NMA2 (nicotinamide-nucleotide adenylyltransferase NMA2)
- CDC10 (septin CDC10)
- MRK1 (putative serine/threonine protein kinase MRK1)
- ERG2 (C-8 sterol isomerase ERG2)
- FOL2 (GTP cyclohydrolase I)
- MYO1 (myosin 1)
- CTT1 (catalase T)
- CTA1 (catalase A)
- TOR1 (phosphatidylinositol kinase-related protein kinase TOR1)
- GLN4 (glutamine--tRNA ligase)
- SST2 (GTPase-activating protein SST2)
- NMA1 (nicotinamide-nucleotide adenylyltransferase NMA1)
- RPC17 (DNA-directed RNA polymerase III subunit RPC17)
- HMX1 (Hmx1p)
- IRA2 (Ras GTPase activating protein IRA2)
- TOR2 (phosphatidylinositol kinase-related protein kinase TOR2)
- YVC1 (Yvc1p)
- KEX2 (kexin KEX2)
- KRS1 (lysine--tRNA ligase KRS1)
- IRA1 (GTPase-activating protein IRA1)
- PRP45 (mRNA splicing protein PRP45)
- YRB1 (Ran GTPase-binding protein YRB1)
- RIM11 (serine/threonine protein kinase RIM11)
- RPS0B (40S ribosomal protein uS2 RPS0B)
- POL30 (proliferating cell nuclear antigen)
- SOD1 (superoxide dismutase SOD1)
- ABF2 (DNA-binding protein ABF2)

Disease: neuritis
A general term indicating inflammation of a peripheral or cranial nerve. Clinical manifestation may include PAIN; PARESTHESIAS; PARESIS; or HYPESTHESIA.
Identifier: DOID:1803
Synonyms: neuritides; Peripheral Neuritides; Peripheral Neuritis; Polyneuritides; Polyneuritis; Sensory Neuritides
Parent terms: is a peripheral nervous system disease; is a neuropathy; is a Inflammation
Child terms with annotated genes: mononeuritis (33); brachial plexus neuritis (1)
